# NLRP3 Inflammasome R-HSA-844456

Organism: Homo sapiens
Source: Enrichr library Reactome 2022
Set type: genes taking part in a curated pathway
Resource: https://reactome.org/download-data

Genes (16):
PYCARD, SUGT1, APP, P2RX7, NLRP3, MEFV, PANX1, CASP1, PSTPIP1, HSP90AB1, HMOX1, NFKB2, NFKB1, TXNIP, RELA, TXN2
